needed
Homo sapiens, Harmonizome dataset GeneRIF Biological Term Annotations

Set type: biological term
Association: gene-biological term associations from literature-supported statements describing functions of genes
Measurement: association by literature curation

Genes (322):
ABCA1, ABCB1, ABCC5, ACE, ACO2, ACVRL1, ADAM17, ADAMTS13, ADD1, ADH4, ADIPOQ, ADRB2, AGER, AIPL1, AIRE, AKR1D1, AKT1, AKT2, AMFR, ANTXR1, ANXA11, APOA1, APOBEC3G, APOE, APP,
AQP5, AR, ARG1, ARR3, ARRB2, ATG10, ATM, ATP13A2, ATP7B, BAX, BCL3, BPIFA1, CA9, CALCA, CALCRL, CAPN2, CAPN3, CARD8, CASP3, CASP8, CASZ1, CAV3, CCN3, CCND1, CD14,
CD22, CD247, CD320, CD44, CD82, CDK2, CDK9, CDKN1A, CDKN1B, CFTR, CHEK2, CHRFAM7A, CHRNA7, CLCN2, CLN3, CLOCK, CNTN4, COL18A1, COMT, COX17, CREB1, CRP, CRYAB, CSF2RB, CTBP1,
CTDSPL, CTLA4, CUBN, CXCR4, CYP19A1, CYP2C19, CYP2C9, CYP2E1, CYP3A4, CYP3A5, DAB2, DBF4, DBH, DENND6A, DGCR6, DGCR6L, DICER1, DLG3, DOCK2, DPP4, EGFR, EGR1, EIF4E, EIF4ENIF1, EIF4G1,
EPB41, EPHX1, EPO, EPOR, ERAP1, ERBB2, ERCC2, ESR1, F11R, FAAP20, FANCD2, FBLN5, FCHO2, FGF1, FGF2, FGFR2, FGR, FOXO1, FOXP3, FSHR, FTO, GABARAPL2, GATA6, GCC2, GCK,
GGCX, GH1, GLI2, GNRHR, GORASP1, GORASP2, GP6, GPI, GTF2B, H2AX, HCK, HEPACAM, HLA-DRB1, HLA-G, HOXA4, HOXA5, HOXB4, HSPA2, HTT, ICAM2, ICAM3, IDH3B, IFNG, IFNGR1, IGF1,
IGFBP1, IL12RB1, IL17A, IL1RN, IL2, IL23R, INPP5D, IRS2, ITGA2, ITGA4, ITGA9, ITGAX, ITGB1, ITGB2, JAK2, KARS1, KAT2A, KAT2B, KCND3, KCNMA1, KCNQ2, KCNQ3, KDM2A, KITLG, KLK1,
KRAS, LAMP2, LCK, LDHA, LDLR, LIFR, LSAMP, LY96, LYN, MAOA, MAPK1, MAPK3, MBD1, MDC1, MDM2, MIR143, MIR145, MIR155, MLC1, MLH1, MMP2, MOB1A, MOB1B, MRE11, MSLN,
MTHFR, MUC16, MUC2, MUTYH, MYC, MYH9, NAMPT, NEIL1, NLRP3, NOS1, NOS2, NOS3, NPC1, NQO1, NR3C1, NR3C2, NR5A1, NSD1, NSD2, NTRK2, NUP98, OGG1, OLR1, OPRD1, P2RX7,
PARP1, PCSK9, PDCD1, PDGFB, PF4, PGR, PHKG2, PLA2R1, PLD2, PON1, POR, PREP, PRF1, PRG4, PRKACA, PRKCZ, PRKDC, PRKRA, PRPF3, PSEN1, PSMB1, PTEN, PTN, PTPN11, PTPRA,
PTPRZ1, PTX3, RAB14, RAB8A, RAF1, RBL1, RBL2, RBP4, RCOR1, RHOA, RHPN2, RNF8, ROCK1, RP9, RPA1, RYR1, S100B, SAG, SCARB1, SCN9A, SELENON, SELL, SERPINE1, SH3PXD2A, SLC18A2,
SLC6A4, SLX4, SMAD2, SMAD3, SMAD4, SMARCB1, SMURF2, SNCA, SOAT1, SOD3, SOST, SPP1, SPRR2A, SPTA1, STAT3, TAB1, TAC3, TAF15, TERT, TGFB1, TGFBR1, TH, THBS1, THRB, TICAM1,
TIMELESS, TIPIN, TK2, TLR3, TLR4, TMEM38B, TNFSF11, TOR1B, TP53, TRPM8, TSN, TSNAX, TXNIP, UCK2, UHMK1, USP15, USP22, VEGFA, VWF, XPO1, XRCC1, ZP4
